Organism: Homo sapiens
Source: miEAA, NPInter mature

microRNAs (4):
- hsa-miR-185-3p
- hsa-miR-4306
- hsa-miR-4644
- hsa-miR-615-3p

microRNA set: NONHSAG037211
